Organism: Homo sapiens
Source: Gene Ontology annotations
Aspect: cellular component
Evidence codes: IEA electronic annotation

Genes annotated directly (3):
- CHD4 (chromodomain helicase DNA binding protein 4): is active in, IEA
- GRID2IP (Grid2 interacting protein): is active in, IEA
- YWHAH (tyrosine 3-monooxygenase/tryptophan 5-monooxygenase activation protein eta): is active in, IEA

GO term: cerebellar granule cell to Purkinje cell synapse
A synapse of a granule cell fiber onto the dendrites of a Purkinje cell in cerebellum.
Identifier: GO:0150048
Synonyms: cerebellar parallel fiber to Purkinje cell synapse
Parent terms: is a asymmetric, glutamatergic, excitatory synapse
